Organism: Caenorhabditis elegans
Source: WormEnrichr library KEGG 2019
Set type: genes taking part in a curated pathway

Genes (38):
aap-1, abl-1, age-1, akt-1, akt-2, C44H4.6, ced-2, gsk-3, gskl-1, jnk-1, kgb-1, kgb-2, kin-32, let-23, let-363, let-60, lin-1, lin-45, max-2, mek-1, mek-2, mkk-4, mpk-1, nck-1, pak-1,
pak-2, pkc-2, plc-3, R04A9.7, rsks-1, sek-6, sem-5, shc-1, sli-1, sos-1, src-1, sta-1, unc-43

Gene set: ErbB signaling pathway
